Organism: Homo sapiens
Source: Harmonizome dataset Pathway Commons Protein-Protein Interactions
Set type: interacting protein
Association: protein-protein associations from low-throughput or high-throughput protein-protein interaction data
Measurement: association by data aggregation

Genes (17):
ACTN2, AKAP9, APP, ARL6IP5, CAMK2A, CAMK2B, CAMK2D, CAMK2G, DLG4, EWSR1, GRIN1, GRIN2A, GRIN2B, GRIN2C, GRIN2D, NEFL, PRKCA

Gene set: SLC1A1
solute carrier family 1 (neuronal/epithelial high affinity glutamate transporter, system Xag), member 1. This gene encodes a member of the high-affinity glutamate transporters that play an essential role in transporting glutamate across plasma membranes. In brain, these transporters are crucial in terminating the postsynaptic action of the neurotransmitter glutamate, and in maintaining extracellular glutamate concentrations below neurotoxic levels. This transporter also transports aspartate, and mutations in this gene are thought to cause dicarboxylicamino aciduria, also known as glutamate-aspartate transport defect. [provided by RefSeq, Mar 2010] (NCBI Entrez Gene Database, 6505)
Link: http://www.ncbi.nlm.nih.gov/gene/6505
